Organism: Homo sapiens
Source: DisGeNET, all sources
Class: Disease or Syndrome

Score 0.3 or more (7):
GNAS, KISS1R, MKRN3, GNRH1, IGF1, LHB, PTGS2

Score 0.1 to 0.3 (79):
CYP19A1 LHCGR NR0B1 NR3C1 SMAD4 CDKL5 CAV1 CTBP1 DDX3X DHCR7 ELN FLI1 FLII FOS GLI3 GNAO1 GTF2I IDH1 IDH2 IFNG INSR KCNA1 LETM1 LIMK1 LMNA
MC2R NEUROD2 PCNT PLAGL1 PPARG PTH1R RAP1A RAP1B RFC2 SCN2A SMARCA2 STAR STXBP1 TSC1 TSC2 SLC35A2 KDM6A CLIP2 WHCR NSD2 ALMS1 KMT2D CASK BAZ1B PIGQ
NRXN1 H6PD GTF2IRD1 KMT2B APC2 DEAF1 AGPAT2 TXNRD2 RAI1 CPLX1 PNKP IQSEC2 NNT CNTNAP2 BSCL2 TBL2 SETD2 PIGP RAB23 FGFRL1 MAGEL2 MRAP HYMAI NSD1 SLC25A22
TRIM8 SIK1 ARX CAVIN1

Score below 0.1, mostly text-mined (53):
GH1, ESR1, CYP21A2, KISS1, LEP, AMH, CD44, CRP, POMC, ZBTB7A, COASY, CREBRF, LIN28B, ACACA, APOA1, APOB, AR, COL1A1, CRH, CYP3A4, CYP11B1, DMD, ESR2, ESRRG, FMR1,
FSHR, IGFALS, KLHL27, NPY, NR4A2, POU1F1, PTEN, REN, BRD2, CCL18, TAC3, TGFA, TRPC6, TSHR, BEST1, DLK1, BMS1, C1QL1, PHB2, CUL9, QPCT, CHDH, RETN, KCNT1, PAPPA2,
LIN28A, PROKR2, MIR664A

Disease: Precocious Puberty
UMLS: C0034013
